Gene set: EXTERNAL SIDE OF PLASMA MEMBRANE
Species: Homo sapiens
Database: Enrichr library COMPARTMENTS Curated 2025
Set type: proteins located in a subcellular compartment
Resource: https://compartments.jensenlab.org/Search

Genes (315):
CCR7 ATP1B2 FGG ICOSLG PRND IL27RA FCGRT CLEC1B PKHD1 SLAMF6 IL12RB1 ENG GPIHBP1 ITGA10 IL12B IL7R CTLA4 CD69 ENPP3 GHR OSMR SERPINA5 HLA-G IL21R IL11RA
B4GALT1 TLR4 FCRLB NCAM1 FOLR2 LEPROT ADAM21 PTPRC MBL2 LCT BTN3A2 CD28 CCR1 AMOT HHLA2 MICB CD200R1L GRIA2 CD1D PPP1R9B FCER2 ABCC4 EMCN DDI2 ADAM29
SLC2A4 ACKR4 CD86 CD80 LY9 CXCR4 RAET1L TNFRSF18 ITGA4 ITGA1 ITGAX IL6R CLEC17A CD34 ENOX2 MOG LIFR CCR2 SLAMF9 SEMA7A EBI3 CLEC4A CNOT6 CUBN CD27
CD209 CD22 BMPR1A CLEC10A FASN EFNA5 TAS2R16 LILRB1 IL6ST ADA KLRC4 IZUMO1R ACKR2 CD2 TNFRSF11A CLEC4G BTN3A1 ITGA7 CXCR5 PDCD1LG2 CD84 ITGA3 CD163L1 ABCG2 ADGRA3
CD226 CD4 RTBDN RAET1E CLEC6A FCER1G BTN3A3 GFRAL P4HB FGB CCR8 TLR8 IL2RG FGA CLEC4C IDE MS4A2 MUC16 TNFRSF14 BTN1A1 GFRA3 CD33 BTNL2 IGSF21 RTN4RL2
CD1C SLC38A1 CLEC4F FCN2 MICA CXCR6 NRCAM INSR AZGP1 ITGAE CD3D IL12RB2 CCR5 EPOR TGFBR3 CSF3R BTN2A1 ECE1 ACKR3 MILR1 BTNL9 CD40 ITGAD CD1B SCUBE1
CXCR1 CXCL12 MPL SELL TGFBR2 CCR3 CLCN3 LOC124905743 HFE LOC102723996 STAB2 ITGB2 NDUFA2 CLEC4M PLAUR SLC7A5 XCR1 TNF ITGAL CD244 IL31RA IL23R ITGAM ADAM9 ULBP2
VCAM1 CLEC4E SLAMF1 FCN3 PDCD1 IL3RA ULBP1 HLA-B CXCR3 THBS1 HYAL2 ATP6AP2 CHADL TMEM123 ITGA8 TNFRSF13C CD8A CRLF1 LY75-CD302 CSF2RB COLEC11 MS4A1 GFRA4 MCAM FCGR2A
PRNP ITGAV PRLR CD3E HLA-F ITGA2B CD79A FOLR3 KLRC2 IL13RA1 ASGR1 CLEC14A ITGA2 CCR9 THY1 ADAM30 ITGA9 FCGR3B FCRL3 SELENOP ITGA5 PLET1 CD276 LDLR CD302
CD274 CLPTM1 CRLF2 KLRC1 HLA-DRB1 GFRA2 CD163 BTNL3 LRRC32 PLAU ABCB1 SLC4A3 FCRL5 CXCR2 IL5RA EPHA5 ACE PLG CD79B CLEC12B COLEC10 CD59 FCN1 MFAP3 CLEC2D
TFRC CHRNA4 FCRL6 IL9R CD248 LRRC24 FCGR1A HLA-E BTNL8 FAM110A FCGR2B CNTFR KLRK1 ASGR2 ULBP3 CSF2RA ERMAP ENPEP VTCN1 LRP2 BCAM ABCG1 PECAM1 IL4R CX3CR1
KLRC3 CD1E FCER1A PCSK9 CCR6 CLEC4D ANTXR1 CD24 ITGA11 RAET1G SLAMF7 SELE GFRA1 ADAM20 SLC22A11 CD200R1 BTN2A2 MUC17 FCRL4 TARP CD19 ITGA6 CCRL2 CEACAM21 F3
RTN4R CHRNB2 TNFRSF4 FCRLA IL13RA2 HLA-C HLA-A CD207 GP2 CA4 GPC4 KLRD1 PNKD TFR2 IL2RB
